Organism: Homo sapiens
Source: Harmonizome dataset TargetScan Predicted Conserved microRNA Targets
Set type: microRNA
Association: target gene-microRNA associations predicted using conserved miRNA seed sequences
Measurement: association by computational motif search

Genes (322):
GK5, ZNF816, ZNF480, PEX13, ZNF845, EFNA3, ABCA5, ZNF208, MDFIC, ZNF83, ZNF701, KCNJ12, LRP6, SEMA3A, UBXN4, ZNF578, SLC5A9, FBXO45, DNAJB11, IPMK, ZNF705D, SRGAP1, GRIA2, CDH2, ZNF808,
ZNF468, ZNF417, TCEA3, EIF4B, RCAN1, ZSWIM6, CCBE1, FUT9, ZNF544, ZNF431, ZFP2, CCNYL1, SERPINE1, NR1D2, ZNF814, ZNF302, FAIM2, TSPYL1, NRG2, STRADB, ARHGAP5, ZNF419, SLC25A30, NFE2L1, ZNF563,
RNF216, ZNF816-ZNF321P, AWAT2, ZNF215, PIK3C2B, HYCC1, ZNF547, ELAVL2, DENND2C, AKAP1, LRP4, ZNF611, ZFYVE27, B3GALNT1, VAMP4, SULF1, CLMN, KCNJ10, ZBTB38, LRRC2, HEXIM1, APH1B, ZNF844, ZBTB6, ZBTB33,
MBNL1, KIAA0753, SAR1A, ANGPTL4, NTM, RAB33A, TENM4, EFNA1, TSSK1B, EMP1, ADGRA2, OSR1, SP8, ZBTB10, DAB2, LARP1, GLS, DESI1, TLNRD1, FRS2, MARK4, DOK6, INSIG2, ME2, RILPL1,
CHST7, CACYBP, ZNF765, CCT7, CNN1, PITPNA, AKAP12, BEST3, CCNL1, SUPT4H1, RBPMS, DNMT3B, MAP3K3, PPP2R3A, RHOBTB2, LARP4B, ACVR2A, TBC1D14, BLOC1S2, STOML1, STAU2, PAPOLA, GPBP1, RNF40, PODXL,
KLHL29, GNB4, CELSR1, NUDT3, KLHL15, RPS10-NUDT3, PDGFB, ABCG4, NDST1, ACVR1C, TGFB1I1, CCDC178, MARCKS, GANAB, HMCN1, NXPE3, ARMH3, MAP4K4, CXCL9, CREBRF, RRAGD, ASB4, ZNF521, ZNF605, ARID1A,
PCBP2, CCDC198, PRTG, BAZ1B, GRM5, CADM2, CELF2, LMAN2L, ZG16, MAPRE2, LENG8, C1QL4, ETS1, AMOTL2, CACUL1, SMARCA5, KDM7A, DNAJB12, ZCCHC24, ABCF3, YWHAE, MYO6, RBBP5, AGPAT3, NLK,
ATP2B1, EMC8, CD2BP2, EYA3, LGALSL, MYRF, PRKCG, PANK1, FLT1, SERINC5, BCAM, STARD13, UBA52, WDR44, PBX1, MINK1, GFRA2, WDR82, LUC7L2, MYNN, FNBP1, KIT, ERF, FOXD2, LINGO1,
ZFHX2, IRS2, CELF1, PSME3, GPT2, ERBB3, NECTIN2, CD28, KL, TOMM40L, WBP11, CRB2, CPN2, TRIM44, USP9X, TENT5C, ACVR1B, KCTD11, C3orf18, NEGR1, ORC2, COL5A2, MRTFB, RANBP10, IDE,
NR3C2, PARM1, ZFYVE26, RHBDF2, RALBP1, ZDHHC8, ACVR2B, SHISA9, BTBD9, TVP23C, DOK4, PLAGL2, DAG1, CECR2, BMPER, TCEA2, TCF15, SMARCC2, GM2A, UTP15, NAV1, ATG13, CDC42SE1, PRR18, MORN4,
ST8SIA4, NEUROD2, CSMD2, RIMS4, KPNA6, PADI2, FZD7, THRAP3, B4GALT3, KBTBD11, ACP7, KCNJ5-AS1, TPM3, PDSS2, MOB1B, PHF21A, TMEM41A, SMAD4, MLLT6, PXN, SYT11, BHLHE41, CALU, CDCA7L, MEF2D,
GIGYF1, NHERF2, ZNHIT6, TNRC6C, PODN, AAK1, C1orf216, HSPG2, EARS2, ITPRIPL2, COL26A1, ONECUT2, USP46, UBE2L3, FOXO4, UBTF, FAM217B, SLITRK1, BCL11B, JOSD1, KCNN3, PEG10, CACNB2, SLC2A1, SP1,
ZDHHC22, SCAI, TNRC6B, MAP3K2, MAP4, TMEM127, RAB3B, PXMP4, BCL7A, SRSF1, OSBP, SEPTIN3, SNN, SH3PXD2A, ADARB2, SPRY4, HIPK2, LIMD1, ZNF490, CBX5, ANKRD13C, ZNF275

Gene list: hsa-miR-3925-3p
Link: http://www.targetscan.org/cgi-bin/targetscan/vert_70/targetscan.cgi?mirg=hsa-miR-3925-3p
